CDC5L (cell division cycle 5 like)
Homo sapiens, ChEA3 tissue library, brain

Content: genes co-expressed with the factor in samples of this tissue

Co-expressed genes (300):
AC009961.5, C8orf48, NANOGNBP3, AC063976.7, BPIFA4P, TMC5, CSKMT, HES7, ZNF814, HMGB1P17, AC124312.1, TMEM107, SCAND3, S1PR2, RP11-296L22.7, SUPT16H, RBMX, PAXIP1, AL161905.1, PAQR5, TAF1D, TOX, ABCB5, VIM2P, ZNF75A,
AANAT, GOLGA2P8, RP1-76C18.1, ACSM6, RABGGTB, CCNL1, PHIP, NOP58, LLPH, XRCC5, SKA1, MTCO3P21, CCDC144CP, ARID2, CKS2, AQP10, C19orf48P, RP11-554D14.3, RAD52, RP11-490K7.4, NPAT, BLTP3A, GNL3, FFAR2, H2BC7,
CTC-359D24.3, BRCA2, PTGIR, RAD51B, BROX, MS4A2, RDH16, SNHG32, BCL10, OR2V2, SYNE2, MRPL48P1, DNMT3A, PDE6A, TAB3P1, HELLS, DAW1, RAB28P3, IL32, SOAT2, FCGR2A, CYP3A5, CCAR1, BUB1B, SMC3,
PLCE1, CTA-298G8.2, RP11-367O10.1, PGBD4, HMGN2, TPTE2P2, THRAP3, ZNF674, H2BC26, NAA15, WDR31, NOP56, RARS2, SH2D3A, WEE1, GSTM3, SRSF10, CENPK, BRIP1, RP11-286N22.8, CAPN8, CCDC77, MLLT3, KLLN, RRM1,
PRIM1, MTHFD2P1, PSMA3, TNRC6B, RREB1, CENPN, CHST5, BTN3A2, OAZ3, TMEM33, MPHOSPH9, LBR, LIX1, POU5F1P4, TSPAN10, RP11-290L7.3, HNRNPR, COPS3, MKI67, PKD1L2, C1orf174, RASEF, PMS2P2, RPL21, ADCY9,
TOR1AIP2, CEACAM3, RP5-1000K24.2, RPL7P28, HMGB2, NIBAN3, VN1R8P, EXOC3L2, BAZ2B, CSNK1A1, DCUN1D3, UGT1A1, ADH4, LRRC37A, TRIM13, FANCM, ORC6, ANKLE1, CDC25C, TNFRSF9, CWC27, GJC1, ZNF121, CNOT9, RPS9P1,
PBRM1, PSMA6, FANCD2, DRC11L, HCAR1, TRIM72, RP11-383G6.4, TPX2, NDC80, SLC25A45, CCDC90B, ILF2, TMPO, SYCP3, PNP, BTD, PATE4, SNAP47, QSER1, ZNF22, LINC02898, UGT2A1, ACSM2B, FANCI, CCDC66,
RP11-229P13.2, ARMH1, ESCO2, SEC14L6, SLC22A12, OTUD6A, ALG9, ZNF506, CTC1, MDM4, C6orf132, ZNF557, RPS6KA6, MARVELD2, DIAPH3, CTCFL, CBX5, PSMD11, DDX47, MELK, HAUS8, CPAP, RP11-307A17.2, TPH2, PRRG4,
NUSAP1, MTF2, RP11-358L22.2, CEP162, APOL4, SHISAL2A, ANKRD10, CCL28, PBLD, REST, ZNG1C, WNK3, TMSB15A, KCNA7, POLQ, EFCAB3, MEIOC, SNRPCP10, CCNB1, CEP78, LCLAT1, GDI2, EEF1A1P6, SUPT3H, SET,
TMEM236, CREB1, PSMB5, KNSTRN, AL365202.1, PLEKHA3, PNLIPRP1, RP11-147B8.1, TGFBR1, SMC4, CCNYL2, RP11-15G8.1, PRLHR, NUP107, ESPL1, CASP2, UTP6, GEN1, IK, ZNF124, TNFSF13B, NUP43, KIF23, CDKAL1, TCF23,
CKAP2L, ZBTB8A, G3BP1, ALG8, TMTC3, CCNB2, ALG14, XAGE5, NUF2, SAXO1, EZH2, KDM5A, EIF4E, BMS1P4, ZGRF1, GSDMA, MDS2, NASP, CCNC, PAICS, TMEM209, BIRC5, ZNF146, TET1, STK3,
TTC17, RAD51AP1, SLC15A1, ZNF891, ZNF286A, RP11-551L14.7, SMC2, CASP3, PAFAH1B2, ATP5F1C, ADNP, MFAP1, RBM41, RP11-354K4.1, INSL6, TBX19, TRA2A, ZNF292, AC002429.5, VRK1, IBA57, TECRL, ANKHD1, ZNF66, CCDC14
